Disease: developmental and epileptic encephalopathy 94
Species: Xenopus tropicalis
Database: Alliance of Genome Resources disease annotations
Description: A developmental and epileptic encephalopathy characterized by onset of multiple seizure types in the first few years of life and associated with poor prognosis and that has material basis in heterozygous mutation in the CHD2 gene on chromosome 15q26.
Identifier: DOID:0081325
Synonyms: CHD2-related disorder; DEE94
Parent terms: is a developmental and epileptic encephalopathy
Evidence codes: IEA electronic annotation

Associated genes (1):
- chd2 (chromodomain helicase DNA binding protein 2): implicated via orthology, IEA based on CHD2 (Hsa)
